# CENPT (centromere protein T)

Organism: Homo sapiens
Source: ChEA3 tissue library, muscle
Content: genes co-expressed with the factor in samples of this tissue

Co-expressed genes (300):
DXO, FBXL6, ZNF513, ARFGAP1, TRAPPC14, SGSM3, ATG4B, LZTR1, CDK5RAP3, MLF2, HCN3, FN3KRP, GDI1, SUPT5H, TAF1C, MSTO1, GTF2H4, CCNL2, STK11IP, INO80E, ATAT1, RING1, CNTROB, RIC8A, NDOR1,
KLHL17, NAT9, SIRT6, CSNK1D, SMARCB1, PIAS3, LCAT, B3GAT3, AKT1, ANKRD52, NRBP2, RHOT2, WDR46, PAXX, PTMS, FAM50A, PNKP, RUSF1, TYK2, MINK1, VAV2, SNRNP70, GFUS, SF3B4, SLC4A2,
TUBG2, U2AF2, RAB24, ATF6B, FHIP2B, TPD52L2, MOGS, SNAPC4, ZMYND19, ITPA, OTUD5, MSTO2P, CFL1, CYTH2, CXXC1, ARF5, ATP13A1, NCDN, CSK, CAPNS1, ACAP3, CHKB, MAPK8IP3, CDC42EP1, TTC31,
STX10, SLC39A13, ACD, SLC35A2, LIME1, ZMIZ2, TRAF4, SLC25A39, NSMF, SCAMP2, SLC75A1, GMIP, ABCB8, LENG8, MVD, TMEM214, CEP170B, IRF3, ANAPC2, ARHGAP39, PRKCSH, GMPPA, SMPD4, TMED9, RER1,
GNB1, NSDHL, ADCK5, MED15, PNMA1, DHCR7, AGER, GNB2, MAGED1, BMP1, INPPL1, PABPC1L, RUSC1, IGSF8, YKT6, TELO2, MED22, TAF15, CHMP1A, CAPZB, TADA3, RAB5C, STK36, TEX14BP, PRR5,
ATXN7L3, ENTR1, CD276, SLC39A7, RHBDF1, AGAP3, ARHGEF1, ARHGDIA, SLC35H1, SPPL2B, ZDHHC18, URM1, TMEM222, LMF2, BOK, DPM2, ZDHHC8, NELFE, CCDC137, GIPC1, UBA1, CDK20, DDX56, PCED1A, STX5,
RAB35, FDPS, PEA15, DYNC2I2, PFN1, TEPSIN, GSS, SH3GL1, TRAPPC1, RCE1, AP2M1, DBN1, UBE2I, ZGLP1, INPP5E, BAX, DVL3, EDC3, BET1L, TRIM26, WDR6, TARBP2, GAS2L1, TNPO2, ARHGAP33,
FTSJ1, GORASP1, DPH7, PITPNA, CD2BP2, PPP6R1, TNFAIP1, LRCH4, ZBTB9, CDK9, TMEM259, PBX4, SKIC2, GIT1, FAM156B, TSPAN17, TOP3B, TRMT2A, EXOC7, SIRT7, RPUSD1, NLGN2, AAMP, CLK2, SEPTIN9,
C1orf159, PTDSS2, NAT14, NECTIN2, PHETA1, PRELID1, GPAT4, HMG20B, MEN1, CDR2L, STRN4, YIF1B, EHD1, SIGMAR1, SEC24C, RHBDD2, PRXL2B, CNPY3, WIZ, SLC38A12, POFUT2, SLC25A35, ZFYVE27, TMEM198, PUF60,
NCLN, CAPN1, STX16, DAZAP1, SPINDOC, SHKBP1, DPP3, RELA, KATNB1, KCTD5, FAAP100, GDPD3, YIPF3, BSG, PRR14, HDAC10, TUBB6, COLGALT1, NADK, DENND6B, NRSN2, EWSR1, PRKRIP1, PXN, CPSF1,
GLI4, CCS, CLPTM1L, MAPK11, SF3A2, PDLIM7, UNC45A, ZNF580, WDR5, COPE, TP53I13, ZYX, GRINA, POLD2, KIFC2, DDA1, KDELR1, TEAD2, PIGQ, HNRNPAB, LYPLA2, FKBP1A, DEGS1, ROBO3, NME4,
CIB1, ILK, ATAD3A, TRABD, LRFN4, LRRC75B, SLC66A1, SZRD1, PPP4C, QTRT1, MTA1, SH3GLB2, NRBP1, POLDIP3, R3HDM4, ATP13A2, MAN1B1, CTSZ, UBE2J2, TAF6, GRB2, HARS1, RAC1, SLC27A4, PLXNA1
